Organism: Homo sapiens
Source: miEAA, miRTarBase mature

microRNAs (14):
hsa-miR-103a-3p, hsa-miR-107, hsa-miR-3192-3p, hsa-miR-3616-5p, hsa-miR-4502, hsa-miR-4635, hsa-miR-4662a-3p, hsa-miR-4724-5p, hsa-miR-4762-3p, hsa-miR-548ao-5p, hsa-miR-548ax, hsa-miR-5585-5p, hsa-miR-5589-3p, hsa-miR-573

microRNA set: TRIQK
